Organism: Homo sapiens
Source: Enrichr library Rummagene transcription factors
Set type: gene sets mined from supplementary tables of open-access papers
Resource: https://rummagene.com/

Genes (528):
ABCG2, ACKR3, ACTN4, ADAMTS12, ADCY9, ADHFE1, ADNP, ADORA3, AFAP1L2, AFF3, AGO2, AGR3, AGTPBP1, AHNAK2, AHR, AJAP1, AKNAD1, ALDH1A3, ALG10, ALG10B, ALG8, ALOX5, AMZ1, ANAPC1, ANKLE2,
ANKS1B, ANP32A, ANP32CP, ANXA9, AOPEP, AP4E1, APPBP2, ARAP1, ARFGEF1, ARFGEF2, ARHGAP21, ARHGEF18, ARID5B, ARL4D, ARNT, ARRB1, ASB7, ASIC2, ATPSCKMT, AXIN1, B3GALNT1, B3GALT5, B4GALT1, BAMBI, BCAS1,
BCAS3, BCL2L11, BDKRB1, BDKRB2, BHLHE40, BMP7, BMS1, BOD1, BOD1L2, BRAF, BRIP1, BRIX1, CA4, CACNB2, CACNG4, CACNG5, CALCOCO1, CAPN12, CARD11, CBLN4, CCDC182, CCDC47, CCDC89, CCL2, CCND1,
CCNL1, CD160, CD180, CD83, CDC27, CDH26, CDH4, CDK20, CDKAL1, CDKL4, CEBPB, CHGA, CHIC2, CILP2, CNBP, COL14A1, COL5A1, COMP, COPG1, COPS8, COQ4, CORO2B, COX6C, COX7A2L, CPA6,
CPB2, CPN2, CPQ, CPT1A, CRB2, CRTC1, CRY2, CST7, CTBP2, CTSD, CUL2, CUX1, CXCL12, CXXC5, CYP24A1, CYP26A1, CYP4F22, DBX1, DDX41, DEFB115, DEPTOR, DGKZ, DICER1, DNAH5, DNAJB6,
DOK5, DPM2, DPP9, E2F6, ECE1, ECT2L, EDN2, EDRF1, EFCAB3, EGR3, EHBP1, EIF3H, EIF4G3, EML1, EML4, EMP2, EMX1, EPHA8, EPS15L1, EPS8, ESR1, EVL, EYA2, F5, FAM171B,
FAM184A, FANCC, FASN, FAXDC2, FBXO31, FCHSD2, FEZF2, FGF12, FKBP4, FN1, FOXA2, FOXC1, FOXL1, FREM2, FTO, G2E3, GAB2, GAB4, GALC, GALNT7, GARIN2, GATA3, GJD3, GK2, GLS,
GMDS, GNA12, GNAT3, GOLGA3, GPHN, GPR101, GPR176, GPR39, GPX2, GREB1, GRHL2, GSC, GSE1, GSKIP, HDDC2, HDGFL3, HEBP2, HES1, HEY2, HGH1, HIVEP3, HMGB2, HNMT, HOXC13, HRH3,
HTR5A, IARS1, IGDCC3, INTS2, IRF2BP2, IRX3, ITGB5, ITPK1, ITPR1, JARID2, KATNAL1, KCNG1, KCNK2, KCNMA1, KCTD15, KCTD21, KCTD3, KIAA0513, KLF10, KLF2, KLHDC4, KRAS, KRR1, KRT7, KRT78,
KRT8, KRT80, KRTAP5-10, KRTAP5-2, KRTAP5-7, LAPTM4A, LARP1, LCOR, LCP1, LMNTD1, LNX1, LNX2, LSM14A, LTBP1, LYPD6, LYZL1, LYZL2, MAF1, MAL2, MAN1A1, MAN1A2, MAP1LC3B, MAP1LC3B2, MCTP2, MDK,
MED13, MED13L, MED31, MIDEAS, MLPH, MMADHC, MMP17, MRC2, MREG, MRPS33, MRTFB, MSI2, MTIF3, MYBL1, MYDGF, MYOF, MYT1L, MZT2A, MZT2B, N4BP3, NAA20, NAB1, NADSYN1, NAIF1, NARS2,
NAT9, NAV2, NCALD, NCAPG2, NCOA3, NEDD1, NFATC2, NHERF1, NMD3, NMNAT1, NOXRED1, NPTX2, NR2F2, NRIP1, NRIP2, NSUN6, NTRK2, NTSR2, ODF1, OLFM1, ONECUT1, OPA1, OR10H3, OR10H4, OR6B2,
OR6B3, OSBPL2, OSGIN2, OTOS, OTX1, P2RY2, P3H2, PARD3, PARD6B, PARN, PARP16, PARVA, PAX1, PAX2, PBX4, PDIA2, PDZK1, PDZK1P1, PEBP4, PEDS1, PEDS1-UBE2V1, PEX11G, PFDN4, PGLYRP2, PGR,
PHLDA1, PHTF1, PIK3AP1, PIK3R1, PIP4K2A, PKD2, PKP1, PLAAT1, PLCG1, PLEKHA6, PNMA1, POLG2, POU5F1, POU5F1B, PPM1E, PPM1L, PPP1R15B, PPP1R26, PREX1, PRICKLE2, PRKCA, PRKD1, PRLH, PRM1, PROP1,
PRR11, PSD2, PSMD6, PTBP2, PTK2, PTP4A2, PTPN1, PTPRG, PTPRN2, RAB15, RAB5IF, RAD51B, RAD51C, RAI14, RANBP2, RAP1A, RARA, RARS1, RBM12B, RBP7, RET, REV1, RGS22, RGS3, RHOD,
RHOF, RIN2, RIPK2, RMI2, RMND1, RNFT1, RPLP1, RPRML, RPS3, RSBN1, RTEL1, RTKN2, RTL4, RWDD3, RXRA, S100A11, SCP2D1, SDC1, SDK1, SELENOT, SEMA3C, SEMA4G, SETDB1, SFXN5, SH2B2,
SH3BGR, SHB, SIAH2, SLC13A5, SLC16A3, SLC16A6, SLC19A2, SLC24A3, SLC25A51, SLC25A52, SLC35C1, SLC39A11, SLC45A4, SLC7A5, SMARCA5, SMG8, SNTN, SNX16, SOS1, SOX4, SOX9, SPAG6, SPIN1, SPINK4, SPOCD1,
SPPL2A, SPTLC1, SPTSSB, SRL, ST7, STARD10, STC2, STMN3, STRADA, STRBP, STXBP3, SULF2, SUSD1, SWI5, SYNDIG1, SYT12, SYT6, SYT8, SYTL2, TANC2, TARS1, TAS2R1, TBC1D31, TBX2, TBX4,
TCHHL1, TEAD1, TEKT5, TENM4, TESMIN, TEX14, TEX2, TFAP2C, TFF1, THBS1, THOC7, THSD4, THSD7B, TIPARP, TLE3, TMED8, TMEM106A, TMEM120B, TMEM121, TMEM130, TMPO, TMPRSS3, TNNT2, TNP1, TNS1,
TOMM20, TOP1, TP63, TPBG, TPCN2, TPD52L1, TPM4, TRAPPC12, TRIM33, TRIM37, TRIQK, TRPC5, TRPC6, TRPS1, TSHZ2, TSPEAR, TSPYL5, TTC27, TUBD1, UACA, UBE2G2, UBE3D, UBL3, UGCG, ULK1,
UMPS, UNC13C, USP25, USP32, USP35, USP6, VMP1, VRK1, VTCN1, VWA2, WDR74, WIPI1, WNT2, WWC1, XBP1, ZBTB40, ZFP36L1, ZHX1, ZIC3, ZMYND8, ZNF217, ZNF32, ZNF618, ZNF623, ZNF706,
ZNF707, ZNRF3, ZSWIM2

Gene list: PMC6823153-NIHMS1535502-supplement-3.xlsx-LSD1 SupplData1-Supplementary Data 1 Potential Common Target Genes Of LSD1 And GATA3 GATA3
Study: PMC6823153
